# 5'-(N(7)-methylguanosine 5'-triphospho)-[mRNA] hydrolase activity (GO:0140933)

Organism: Homo sapiens
Source: miEAA, GO Annotations indirect mature

microRNAs (197):
hsa-let-7a-5p hsa-let-7f-5p hsa-miR-10a-5p hsa-miR-10b-5p hsa-miR-1224-3p hsa-miR-1228-3p hsa-miR-1236-3p hsa-miR-1236-5p hsa-miR-1237-3p hsa-miR-1248 hsa-miR-1250-3p hsa-miR-1273h-5p hsa-miR-128-3p hsa-miR-1281 hsa-miR-1286 hsa-miR-1288-5p hsa-miR-130a-5p hsa-miR-134-5p hsa-miR-136-3p hsa-miR-145-5p hsa-miR-148b-3p hsa-miR-153-5p hsa-miR-1827 hsa-miR-1909-5p hsa-miR-194-5p
hsa-miR-19a-3p hsa-miR-19b-3p hsa-miR-204-5p hsa-miR-211-5p hsa-miR-214-5p hsa-miR-218-5p hsa-miR-23a-3p hsa-miR-23b-3p hsa-miR-23c hsa-miR-24-3p hsa-miR-2681-3p hsa-miR-302b-5p hsa-miR-302d-5p hsa-miR-30b-3p hsa-miR-30c-1-3p hsa-miR-30c-2-3p hsa-miR-3118 hsa-miR-3122 hsa-miR-3136-5p hsa-miR-3164 hsa-miR-3171 hsa-miR-3183 hsa-miR-3185 hsa-miR-3190-5p hsa-miR-3192-3p
hsa-miR-320a-3p hsa-miR-323b-3p hsa-miR-329-3p hsa-miR-330-3p hsa-miR-335-5p hsa-miR-339-5p hsa-miR-34a-5p hsa-miR-361-3p hsa-miR-3613-3p hsa-miR-362-3p hsa-miR-3622a-3p hsa-miR-3622b-3p hsa-miR-3667-3p hsa-miR-3689a-3p hsa-miR-3689b-3p hsa-miR-3689c hsa-miR-371a-5p hsa-miR-371b-3p hsa-miR-371b-5p hsa-miR-373-5p hsa-miR-378a-5p hsa-miR-379-3p hsa-miR-3913-5p hsa-miR-3926 hsa-miR-3938
hsa-miR-3941 hsa-miR-411-3p hsa-miR-4279 hsa-miR-4282 hsa-miR-4284 hsa-miR-4286 hsa-miR-4287 hsa-miR-4290 hsa-miR-4299 hsa-miR-4330 hsa-miR-4421 hsa-miR-4433b-5p hsa-miR-4439 hsa-miR-4456 hsa-miR-4464 hsa-miR-4470 hsa-miR-4490 hsa-miR-4501 hsa-miR-4502 hsa-miR-450a-1-3p hsa-miR-4513 hsa-miR-452-3p hsa-miR-4649-3p hsa-miR-466 hsa-miR-4668-3p
hsa-miR-4672 hsa-miR-4679 hsa-miR-4684-5p hsa-miR-4685-3p hsa-miR-4722-5p hsa-miR-4723-3p hsa-miR-4727-5p hsa-miR-4748 hsa-miR-4755-5p hsa-miR-4762-3p hsa-miR-4765 hsa-miR-4768-3p hsa-miR-4769-3p hsa-miR-4774-5p hsa-miR-4780 hsa-miR-4786-5p hsa-miR-4804-3p hsa-miR-5006-3p hsa-miR-505-3p hsa-miR-5088-3p hsa-miR-5100 hsa-miR-512-5p hsa-miR-5189-3p hsa-miR-5193 hsa-miR-526b-5p
hsa-miR-548ac hsa-miR-548as-3p hsa-miR-548bb-3p hsa-miR-548c-3p hsa-miR-548d-3p hsa-miR-548h-3p hsa-miR-548q hsa-miR-548s hsa-miR-548z hsa-miR-5696 hsa-miR-5699-3p hsa-miR-579-3p hsa-miR-590-3p hsa-miR-593-3p hsa-miR-603 hsa-miR-615-3p hsa-miR-616-5p hsa-miR-623 hsa-miR-627-3p hsa-miR-640 hsa-miR-6512-3p hsa-miR-6513-5p hsa-miR-6514-3p hsa-miR-6515-3p hsa-miR-6516-3p
hsa-miR-652-5p hsa-miR-660-3p hsa-miR-664b-3p hsa-miR-670-3p hsa-miR-6720-5p hsa-miR-6730-3p hsa-miR-6732-3p hsa-miR-6769b-3p hsa-miR-6779-5p hsa-miR-6780a-5p hsa-miR-6780b-3p hsa-miR-6788-5p hsa-miR-6790-3p hsa-miR-6808-5p hsa-miR-6811-3p hsa-miR-6817-5p hsa-miR-6818-3p hsa-miR-6820-3p hsa-miR-6821-3p hsa-miR-6847-3p hsa-miR-6849-3p hsa-miR-6855-3p hsa-miR-6857-3p hsa-miR-6865-3p hsa-miR-6868-3p
hsa-miR-6890-3p hsa-miR-6893-5p hsa-miR-6895-3p hsa-miR-7111-3p hsa-miR-7112-5p hsa-miR-7162-3p hsa-miR-766-3p hsa-miR-7977 hsa-miR-7978 hsa-miR-8060 hsa-miR-8485 hsa-miR-873-5p hsa-miR-877-3p hsa-miR-887-5p hsa-miR-888-3p hsa-miR-888-5p hsa-miR-92a-3p hsa-miR-940 hsa-miR-942-3p hsa-miR-944 hsa-miR-95-5p hsa-miR-96-3p
